Chondromyxoid fibroma
Homo sapiens, DisGeNET, all sources

UMLS: C0221290
Class: Neoplastic Process

Score 0.3 or more (1):
GRM1

Score below 0.1, mostly text-mined (11):
- ALCAM (activated leukocyte cell adhesion molecule)
- CCND1 (cyclin D1)
- CDKN2A (cyclin dependent kinase inhibitor 2A)
- COL4A2 (collagen type IV alpha 2 chain)
- COL12A1 (collagen type XII alpha 1 chain)
- VCAN (versican)
- H3-3A (H3.3 histone A)
- H3-3B (H3.3 histone B)
- S100A1 (S100 calcium binding protein A1)
- S100B (S100 calcium binding protein B)
- FGF23 (fibroblast growth factor 23)
